Progesterone Receptor-Negative Breast Cancer
Homo sapiens, Harmonizome dataset DisGeNET Gene-Disease Associations

Link: https://www.disgenet.org/browser/0/1/0/C4733093
Set type: disease
Association: gene-disease associations curated from genetic association studies
Measurement: genetic association by data aggregation from genome-wide association and other genetic association studies

Genes (23):
PGR HLA-DQB1 TP53BP1 ABCG2 XRCC4 TLR4 SLCO1B1 ESR2 BRCA2 CRB3 RETN CDH1 SF3B1 ERCC2 TERT PTK2B TLR9 CCND1 ERBB2 WSB1 ESR1 TP53 AR
